Organism: Dictyostelium discoideum
Source: Gene Ontology annotations
Aspect: biological process
Evidence codes: IBA biological aspect of ancestor

Genes annotated directly (1):
- spyA (O-linked GlcNAc transferase): involved in, IBA

GO term: protein O-linked glycosylation via fucose
A glycoprotein biosynthetic process starting with the covalent linkage of a fucose via an alpha-glycosidic bond to the oxygen atom of a serine or threonine side chain in a protein, which can be further elongated with the sequential addition of sugar units resulting in the formation of a protein O-linked glycan. This modification typically occurs within specific motifs, such as EGF-like or thrombospondin type-1 repeats.
Identifier: GO:0036066
Parent terms: is a protein O-linked glycosylation
